Organism: Homo sapiens
Source: Enrichr library Rare Diseases GeneRIF Gene Lists
Set type: genes associated with a disease
Resource: https://www.ncbi.nlm.nih.gov/gene/about-generif

Genes (9):
- ACAT1 (acetyl-CoA acetyltransferase 1)
- HGSNAT (heparan-alpha-glucosaminide N-acetyltransferase)
- HMGCL (3-hydroxy-3-methylglutaryl-CoA lyase)
- HSD17B10 (hydroxysteroid 17-beta dehydrogenase 10)
- NAGS (N-acetylglutamate synthase)
- NRG1 (neuregulin 1)
- PEX7 (peroxisomal biogenesis factor 7)
- TOR2A (torsin family 2 member A)
- UTS2R (urotensin 2 receptor)

Gene list: Acetyl CoA acetyltransferase 2 deficiency
